# peptide hormone processing

Organism: Gallus gallus
Source: Gene Ontology annotations
Aspect: biological process
Evidence codes: IBA biological aspect of ancestor; IEA electronic annotation

The generation of a mature peptide hormone by posttranslational processing of a prohormone.

Genes annotated directly (3):
- CORIN (corin, serine peptidase): involved in, IEA
- ECE2 (endothelin converting enzyme 2): involved in, IEA
- SCG5 (secretogranin V): involved in, IEA

Genes annotated directly: involved in, IBA; IEA (6):
- FURIN (furin, paired basic amino acid cleaving enzyme)
- ECE1 (endothelin converting enzyme 1)
- PCSK2 (proprotein convertase subtilisin/kexin type 2)
- PCSK1 (proprotein convertase subtilisin/kexin type 1)
- PCSK6 (proprotein convertase subtilisin/kexin type 6)
- PCSK5 (proprotein convertase subtilisin/kexin type 5)

Further genes annotated to more specific terms (11):
ATP6AP2 SLC30A8 ACE PREP ANPEP ENPEP PRCP REN ADAM10 P4HB YIPF5

Identifier: GO:0016486
Parent terms: is a hormone metabolic process; is a signaling receptor ligand precursor processing
Child terms with annotated genes: angiotensin maturation (7); insulin processing (5); endothelin maturation (1); epidermal growth factor receptor ligand maturation (1)
